Sylvia borin: curated Gene Ontology annotations
Source: UniProt-GOA
Evidence codes: EXP inferred from experiment; ISS sequence or structural similarity

circadian rhythm (biological process, GO:0007623)
- CRY1 (Cryptochrome-1): involved in, ISS

negative regulation of gluconeogenesis (biological process, GO:0045721)
- CRY1: involved in, ISS

response to light stimulus (biological process, GO:0009416)
- CRY1: involved in, ISS

cytoplasm (cellular component, GO:0005737)
- CRY1: located in, EXP PMID:15381765

cytosol (cellular component, GO:0005829)
- CRY1: located in, ISS (part of retinal cone cell)

nucleus (cellular component, GO:0005634)
- CRY1: located in, ISS

photoreceptor disc membrane (cellular component, GO:0097381)
- CRY1: located in, ISS (part of retinal cone cell)

photoreceptor outer segment membrane (cellular component, GO:0042622)
- CRY1: located in, ISS (part of retinal cone cell)
